Organism: Homo sapiens
Source: ChEA3 tissue library, endocrine glands
Content: genes co-expressed with the factor in samples of this tissue

Co-expressed genes (300):
PCDH18, PTPN20, PABPC5, CDH20, PRSS35, RANBP17, LL0XNC01-16G2.1, RHOXF1P1, ZNF536, TRIM74, RP5-1061H20.3, RP11-182I10.1, RPS15AP6, TBCAP2, PLCL2, ADAMTS7P1, MTCO3P11, DHH, RP11-572F4.1, RP11-462D18.2, TAS2R15P, RP3-406A7.5, EGLN3P1, AP1B1P1, DAAM2,
RPSAP23, HSPE1P5, MEIG1, RPL12P32, ZBTB8OSP1, RP11-298A10.1, MTND5P14, RP11-166N6.1, INVS, RPL23AP23, FCF1P3, LDHBP2, RAD51AP1P1, GJA6P, SYCN, OR2H1, RHOXF1P2, POU5F1P2, AC005102.1, RPL21P136, RP11-423E7.1, RP13-128O4.3, POLR3E, PAGE4, SLC44A3,
RP11-578F21.3, RP11-432B6.1, TRGV7, NR1I2, RP11-451M19.2, RP11-498M14.2, SNRPCP6, RPL3P13, RP11-1217F2.1, CLEC20A, RP11-963H1.1, SUB1P1, IL17B, MED28P4, HNRNPA3P11, RPS12P5, FMO8P, LECT2, SNRPGP5, USP12PX, RP11-224O19.5, RPS3AP50, TSPYL4, RP11-218F4.2, PDCD5P2,
RP11-574M7.2, RP11-430C1.2, RPL23AP69, RP11-61F5.1, OSTCP5, RPL23AP88, CTC-425K20.1, CICP18, HSPE1P23, FAM27D1, TMEM256P2, HIGD1AP3, PRELID1P4, RP11-293D9.2, MTND5P21, RPS3AP42, RP11-453D16.1, RP11-560I19.2, TRMT112P6, RPL12P5, RP11-136H13.2, RPL23AP27, RP3-461P17.6, RP11-484D4.3, CTD-2299E8.1,
PRAMEF17, MTND6P19, RPS20P1, RP1-212G6.4, RP11-219H23.1, AHCYP3, RP11-413E6.11, RPS27P20, RP3-509I19.6, RP11-4M23.7, AC007390.4, MEIOSIN, RP11-616L12.4, RP11-141C7.3, RPL7P55, RPL36AP53, RPL23P10, RP5-849L7.1, HIGD1AP14, RP11-1109M24.13, PSMC1P6, RP11-526I8.2, ERHP1, RP11-45P15.2, SPCS2P3,
ZAR1L, RP11-428L21.2, RP11-552E4.2, RP11-337C18.4, UBA52P7, RP11-364B14.3, MED28P8, KCNMB3P1, RP11-108K14.8, CTC-432M15.3, HMGN2P41, ARID3C, ZNF72BP, RPL30P3, RPL10AP5, RP11-321A17.3, BCRP4, RP1-288M22.1, RP11-613M5.1, MCFD2P1, CLASP1, COL15A1, RP1-249H1.3, PGAM1P10, RP11-522B15.1,
RP11-478C6.5, RPL12P11, ETFRF1, CLEC18C, RSL24D1P11, RPL21P66, HMGB1P18, BCAP31P1, RPLP2P1, OR7E162P, AF196972.4, KLK14, EBLN2, PAQR9, LSM3P5, RPL7AP38, ELOCP2, RPL23AP52, RP11-106J23.1, HMGB1P26, STARD6, RP11-147I11.1, CTB-47B11.1, HNRNPCP8, RPL23AP49,
OR1J1, LRRN3, LYLDT1, SUPT4H1P1, CTRB1, RP11-568J23.1, ADGRG7, APOC4, RPSAP33, RPL30P14, RPS3AP30, AUH, AC024937.6, RPS3AP40, ZNF711, CLK2P1, AC096582.9, RP11-561N12.2, RP11-192C21.1, RP11-492M23.2, MBNL3, RP11-483K5.2, RP11-548K12.6, RPL23AP67, RPSAP57,
MRPL50P4, RP11-281J9.1, RP11-386M24.4, RP11-72H11.1, HEPH, RPL23AP60, AP000343.1, WASF3, RPL32P34, RP11-480G7.2, RPL26P31, TGFBR3, AMHR2, RP11-384B12.2, G6PC2, RPL9P3, KLHL1, BTF3P11, AL022237.3, RP4-641G12.3, GPX7, ZNF541, RP11-267M23.6, KLF2P2, CH17-39B16.1,
RP11-537I16.2, TAFA4, TBC1D19, RP11-163E9.1, AC073465.3, PHKB, HK2P1, ACTG1P22, RP11-177C12.4, ZC3HAV1L, VNN3P, RP11-98E6.1, RP1-95L4.3, AC055733.1, RP11-374M1.10, RPL15P21, RPL18P11, ASB4, NTN4, RP11-689J19.1, NDUFB4P2, CACNA2D1, RP4-800M22.1, VN2R10P, ZMYM3,
RAB11AP1, ACP2, RPSAP55, RP1-309K20.6, RP11-524O24.2, RP11-18B16.1, MEGF10, RP11-216N21.1, RP11-325P15.2, RP11-114M5.3, AC104634.3, PDE6C, MAN1A1, ADGRL3, AC021876.4, ADRA2A, R3HDM2P2, AC007383.6, F8, CTD-2315A10.1, MERTK, STPG2, STIMATE, LRRC37A17P, CBX3P1,
LAMA2, SLC22A13, RP11-481A20.10, RP11-760D2.13, INSR, HMGN2P40, RP11-119F7.3, AURKAP1, DUS2, RP11-259P15.4, TUBB3P1, PLEKHM3, SDR16C6P, KBTBD11, VCAM1, LAPTM4BP1, DUTP7, EIF3LP1, PILRA, RP11-360O19.5, CIDEB, ITGA8, SYT2, RPSAP25, AKAP7

Transcription factor: ZNF521 (zinc finger protein 521)
